Gene list: KMT2B
Species: Homo sapiens
Database: Harmonizome dataset Pathway Commons Protein-Protein Interactions
Description: lysine (K)-specific methyltransferase 2B. This gene encodes a protein which contains multiple domains including a CXXC zinc finger, three PHD zinc fingers, two FY-rich domains, and a SET (suppressor of variegation, enhancer of zeste, and trithorax) domain. The SET domain is a conserved C-terminal domain that characterizes proteins of the MLL (mixed-lineage leukemia) family. This gene is ubiquitously expressed in adult tissues. It is also amplified in solid tumor cell lines, and may be involved in human cancer. Two alternatively spliced transcript variants encoding distinct isoforms have been reported for this gene, however, the full length nature of the shorter transcript is not known. [provided by RefSeq, Jul 2008] (NCBI Entrez Gene Database, 9757)
Link: http://www.ncbi.nlm.nih.gov/gene/9757
Set type: interacting protein
Association: protein-protein associations from low-throughput or high-throughput protein-protein interaction data
Measurement: association by data aggregation

Genes (123):
- PSIP1 (PC4 and SRSF1 interacting protein 1)
- HSF4 (heat shock transcription factor 4)
- MAP1B (microtubule associated protein 1B)
- RBBP5 (RB binding protein 5, histone lysine methyltransferase complex subunit)
- TP53BP1 (tumor protein p53 binding protein 1)
- KDM6A (lysine demethylase 6A)
- ARID1A (AT-rich interaction domain 1A)
- SENP7 (SUMO specific peptidase 7)
- SPTLC2 (serine palmitoyltransferase long chain base subunit 2)
- WDR35 (WD repeat domain 35)
- SMARCB1 (SWI/SNF related BAF chromatin remodeling complex subunit B1)
- ARHGAP35 (Rho GTPase activating protein 35)
- BCL11A (BCL11 transcription factor A)
- UBC (ubiquitin C)
- EBF1 (EBF transcription factor 1)
- NREP (neuronal regeneration related protein)
- DNAH9 (dynein axonemal heavy chain 9)
- UTY (ubiquitously transcribed tetratricopeptide repeat containing, Y-linked)
- SMO (smoothened, frizzled class receptor)
- PSTPIP1 (proline-serine-threonine phosphatase interacting protein 1)
- CDKN1A (cyclin dependent kinase inhibitor 1A)
- HCFC1 (host cell factor C1)
- NKRF (NFKB repressing factor)
- KMT2C (lysine methyltransferase 2C)
- EHMT1 (euchromatic histone lysine methyltransferase 1)
- PANX3 (pannexin 3)
- HELZ2 (helicase with zinc finger 2)
- ANXA7 (annexin A7)
- BACC1 (BPTF associated chromatin complex component 1)
- KHSRP (KH-type splicing regulatory protein)
- GRB7 (growth factor receptor bound protein 7)
- WDR5 (WD repeat domain 5)
- UTP6 (UTP6 small subunit processome component)
- HMGXB4 (HMG-box containing 4)
- PRPF40A (pre-mRNA processing factor 40A)
- DPY30 (dpy-30 histone methyltransferase complex regulatory subunit)
- KDM2A (lysine demethylase 2A)
- EPHB6 (EPH receptor B6)
- MTA2 (metastasis associated 1 family member 2)
- YY1 (YY1 transcription factor)
- WDR82 (WD repeat domain 82)
- TSC22D1 (TSC22 domain family member 1)
- H3C15 (H3 clustered histone 15)
- SMAD3 (SMAD family member 3)
- RBBP4 (RB binding protein 4, chromatin remodeling factor)
- NCK1 (NCK adaptor protein 1)
- TK1 (thymidine kinase 1)
- ZNF512B (zinc finger protein 512B)
- POU2F3 (POU class 2 homeobox 3)
- ELF1 (E74 like ETS transcription factor 1)
- OSBPL1A (oxysterol binding protein like 1A)
- ATP1B1 (ATPase Na+/K+ transporting subunit beta 1)
- MED23 (mediator complex subunit 23)
- EIF2AK3 (eukaryotic translation initiation factor 2 alpha kinase 3)
- PIN1 (peptidylprolyl cis/trans isomerase, NIMA-interacting 1)
- WNT16 (Wnt family member 16)
- OLA1 (Obg like ATPase 1)
- E2F3 (E2F transcription factor 3)
- ATF7 (activating transcription factor 7)
- SEPTIN8 (septin 8)
- PLPP3 (phospholipid phosphatase 3)
- ZNF443 (zinc finger protein 443)
- CSMD1 (CUB and Sushi multiple domains 1)
- CRK (CRK proto-oncogene, adaptor protein)
- PAGR1 (PAXIP1 associated glutamate rich protein 1)
- NCOA6 (nuclear receptor coactivator 6)
- LPAR2 (lysophosphatidic acid receptor 2)
- BPTF (bromodomain PHD finger transcription factor)
- SATB2 (SATB homeobox 2)
- KANSL1 (KAT8 regulatory NSL complex subunit 1)
- RAP1B (RAP1B, member of RAS oncogene family)
- SMARCA1 (SNF2 related chromatin remodeling ATPase 1)
- LSM1 (LSM1 homolog, mRNA degradation associated)
- SAE1 (SUMO1 activating enzyme subunit 1)
- RPP14 (ribonuclease P/MRP subunit p14)
- RCC1 (regulator of chromosome condensation 1)
- ATXN1 (ataxin 1)
- ARNT2 (aryl hydrocarbon receptor nuclear translocator 2)
- HDAC9 (histone deacetylase 9)
- WDR77 (WD repeat domain 77)
- TRIB3 (tribbles pseudokinase 3)
- WNK4 (WNK lysine deficient protein kinase 4)
- HNF1A (HNF1 homeobox A)
- ABL1 (ABL proto-oncogene 1, non-receptor tyrosine kinase)
- ZNF462 (zinc finger protein 462)
- AKAP8 (A-kinase anchoring protein 8)
- HNRNPF (heterogeneous nuclear ribonucleoprotein F)
- ZMYND8 (zinc finger MYND-type containing 8)
- FYN (FYN proto-oncogene, Src family tyrosine kinase)
- ACTB (actin beta)
- DROSHA (drosha ribonuclease III)
- GRB2 (growth factor receptor bound protein 2)
- SMN2 (survival of motor neuron 2, centromeric)
- HDAC4 (histone deacetylase 4)
- SIN3A (SIN3 transcription regulator family member A)
- LPAR4 (lysophosphatidic acid receptor 4)
- ASH2L (ASH2 like, histone lysine methyltransferase complex subunit)
- MTMR6 (myotubularin related protein 6)
- TBL1XR1 (TBL1X/Y related 1)
- PCDH9 (protocadherin 9)
- TRAF3IP3 (TRAF3 interacting protein 3)
- PARP12 (poly(ADP-ribose) polymerase family member 12)
- CXXC1 (CXXC finger protein 1)
- BCL6 (BCL6 transcription repressor)
- ERCC5 (ERCC excision repair 5, endonuclease)
- MAPK8IP3 (mitogen-activated protein kinase 8 interacting protein 3)
- QRICH2 (glutamine rich 2)
- MEN1 (menin 1)
- CACNA1A (calcium voltage-gated channel subunit alpha1 A)
- DYDC2 (DPY30 domain containing 2)
- HDAC5 (histone deacetylase 5)
- IDI2 (isopentenyl-diphosphate delta isomerase 2)
- KIF13B (kinesin family member 13B)
- KMT2A (lysine methyltransferase 2A)
- DDX6 (DEAD-box helicase 6)
- PPARGC1A (PPARG coactivator 1 alpha)
- NCOR2 (nuclear receptor corepressor 2)
- ANXA1 (annexin A1)
- EIF4ENIF1 (eukaryotic translation initiation factor 4E nuclear import factor 1)
- PAXIP1 (PAX interacting protein 1)
- SMARCA5 (SNF2 related chromatin remodeling ATPase 5)
- SPEN (spen family transcriptional repressor)
- TNFRSF8 (TNF receptor superfamily member 8)
